dopamine beta-monooxygenase activity
Drosophila melanogaster, Gene Ontology annotations

Catalysis of the reaction: L-ascorbate + dopamine + O2 = (R)-noradrenaline + dehydroascorbate + H2O.

Identifier: GO:0004500
Synonyms: dopamine b-hydroxylase activity
Parent terms: is a oxidoreductase activity, acting on paired donors, with incorporation or reduction of molecular oxygen, reduced ascorbate as one donor, and incorporation of one atom of oxygen
Aspect: molecular function
Evidence codes: IEA electronic annotation

Genes annotated directly (3):
- olf413 (olf413): enables, IEA
- Tbh (Tyramine beta hydroxylase): enables, IEA
- CG5235 (uncharacterized protein): enables, IEA
